GOBP_TYPE_B_PANCREATIC_CELL_DIFFERENTIATION
Homo sapiens, MSigDB 2026.2.Hs, GO biological process

type B pancreatic cell differentiation

Exact source: GO:0003309

Members (23):
AKT1 BAD BMAL1 BMP4 BMP5 BMP6 CDH2 CDK6 CLOCK DLL1 GSK3A GSK3B INSM1 MIR541 MNX1 NKX6-1 PAX4 PAX6 PDPK1 PDX1 RFX3 RFX6 RHEB
